Organism: Mus musculus
Source: Alliance of Genome Resources curated wild-type expression
Aspect: anatomical structure

Genes expressed here (1):
- Esr1 (estrogen receptor 1 (alpha)): (TS24, immunohistochemistry) PMID:18513276

Structure: sacral vertebra
Identifier: EMAPA:18336
Parent terms: is a vertebra; part of axial skeleton sacral region
